Organism: Mus musculus
Source: singleCellBase
Tissue: Skin

Markers, PMID 32094197 (5):
Sprr1a, Defb6, Cst6, Alox12e, Krt79

Cell type: Suprabasalhf, Skin
Papers: The aging skin microenvironment dictates stem cell behavior
